Organism: Danio rerio
Source: Alliance of Genome Resources curated wild-type expression
Aspect: zebrafish anatomy

Genes expressed here (18):
- bcan (brevican): (Larval:Protruding-mouth, RNA in situ) PMID:25490391; (Larval:Day 5, immunohistochemistry) PMID:25490391
- gad1b (glutamate decarboxylase 1b): (Pharyngula:Prim-5, RNA in situ) PMID:18680739; (Pharyngula:Prim-5, RNA in situ) PMID:23122226; 2 more
- gad2 (glutamate decarboxylase 2): (Pharyngula:Prim-5, RNA in situ) PMID:18680739; (Pharyngula:Prim-5, RNA in situ) PMID:23122226
- gata2a (GATA binding protein 2a): (Pharyngula:Prim-5, RNA in situ) PMID:29651232; (Pharyngula:Prim-5, RNA in situ) PMID:18680739; 1 more
- gata3 (GATA binding protein 3): (Pharyngula:Prim-5, RNA in situ) PMID:29651232; (Pharyngula:Prim-5, RNA in situ) PMID:19553285; 3 more
- igsf21b (immunoglobin superfamily, member 21b): (Hatching:Pec-fin, immunohistochemistry) PMID:25490391
- inab (internexin neuronal intermediate filament protein, alpha b): (Segmentation:14-19 somites, RNA in situ) PMID:24533123
- irx3a (iroquois homeobox 3a): (Pharyngula:Prim-5, RNA in situ) PMID:15580554
- lhx3 (LIM homeobox 3): (Pharyngula:Prim-5, immunohistochemistry) PMID:9441677; (Segmentation:14-19 somites, RNA in situ) PMID:8575312; 3 more
- lhx4 (LIM homeobox 4): (Pharyngula:Prim-5, immunohistochemistry) PMID:25231761
- mnx1 (motor neuron and pancreas homeobox 1): (Pharyngula:Prim-5, RNA in situ); (Pharyngula:Prim-5, RNA in situ) PMID:23122226
- mnx2b (motor neuron and pancreas homeobox 2b): (Pharyngula:Prim-5, RNA in situ) PMID:23122226
- pkd2l1 (polycystic kidney disease 2-like 1): (Pharyngula:Prim-5, RNA in situ) PMID:29651232
- slc6a5 (solute carrier family 6 member 5): (Pharyngula:Prim-5, RNA in situ) PMID:18680739
- sox1a (SRY-box transcription factor 1a): (Pharyngula:Prim-5, RNA in situ) PMID:29651232
- sox1b (SRY-box transcription factor 1b): (Pharyngula:Prim-5, RNA in situ) PMID:29651232
- tal1 (T-cell acute lymphocytic leukemia 1): (Pharyngula:Prim-5, RNA in situ) PMID:29651232; (Pharyngula:Prim-5, RNA in situ) PMID:19425111; 2 more
- tal2 (T-cell acute lymphocytic leukemia 2): (Pharyngula:Prim-5, RNA in situ) PMID:30760481; (Pharyngula:Prim-5, RNA in situ) PMID:20610488; 1 more

Structure: VeLD
An interneuron of the spinal cord. VeLD neurons have an ipsilateral longitudinal axon.
Identifier: ZFA:0005177
Synonyms: ventral longitudinal interneuron
Parent terms: is a spinal cord interneuron
